# GOBP_T_CELL_MEDIATED_IMMUNE_RESPONSE_TO_TUMOR_CELL

Organism: Homo sapiens
Source: MSigDB 2026.2.Hs, GO biological process

T cell mediated immune response to tumor cell

Members (21):
AHR, BTLA, CD274, FBXO38, HLA-A, HLA-DRB1, HLA-DRB3, HMGB1, HSPD1, IL4I1, KLHL22, LAG3, MAPK3, MR1, PDCD1, PRKAA1, SLC22A13, TNFRSF14, UFL1, USP5, YWHAG

Exact source: GO:0002424
